PMC10380571__F2
Homo sapiens, Harmonizome dataset PFOCR Pathway Figure Associations 2024

Vascular Ageing: Mechanisms, Risk Factors, and Treatment Strategies (Pathway Figure Optical Character Recognition, )

Study: PMC10380571
Link: https://pfocr.wikipathways.org/figures/PMC10380571__F2.html
Set type: pathway
Association: protein-pathway associations extracted from figures in published literature
Measurement: association by literature curation

Genes (7):
CDK6, CDK2, ATRIP, ATR, RNF168, ATM, CDK4
